Disease: dental fluorosis
Species: Rattus norvegicus
Database: Rat Genome Database disease ontology annotations
Description: A tooth disease characterized by enamel discoloration resulting from excess fluoride ingestion during tooth formation.
Identifier: DOID:13711
Synonyms: Dental Fluoroses; intrinsic enamel discolouration of fluorosis; Mottled Enamel; Mottled Enamels; mottled teeth; mottling of enamel
Parent terms: is a tooth disease
Evidence codes: IEP expression pattern

Genes annotated directly (3):
- Dnm1l (dynamin 1-like): IEP PMID:23007560
- Fis1 (fission, mitochondrial 1): IEP PMID:24958380
- Mfn1 (mitofusin 1): IEP PMID:23007560
